# SRF ECC1 HG19

Organism: Homo sapiens
Source: ChEA3, ENCODE ChIP-seq library
Content: genes bound by the factor in one ENCODE ChIP-seq experiment

Putative targets (1466):
MBNL1-AS1, TPGS1, PXMP2, CAP2, YWHAZ, MORC3, WDR53, TBCD, RSU1, RFC1, GAPVD1, TBC1D14, MIR4453HG, ATXN1L, MRPL54, EXOSC8, TUFM, NGDN, NOXA1, AP4E1, POLD1, FLNA, MAGOHB, TSEN2, TOMM6,
FBXO31, SLC25A4, ZNF268, MKS1, MICU2, POC1A, TBC1D12, MORN1, CDC37L1, RCE1, ZNF581, ADHFE1, EIF2B3, MTMR9, ZFAND2A, CDC25C, BANP, TSN, EDF1, ERCC5, FOXS1, NOLC1, IGHMBP2, INTS12, DNAJC25-GNG10,
RPL26, TPM3, UTP15, NRIP1, CEP290, TIMM13, ISY1, ZNF614, TOPBP1, WWTR1-AS1, GABPA, ZNF337, FEM1C, MTM1, AP4M1, PSME3, TRUB2, NDUFS1, EXD2, AP2B1, DDX19A, PSMG4, TBCCD1, NDUFC2, FOXRED1,
UBE2M, NCBP2, SOCS4, SRF, WDFY1, ARPC4-TTLL3, BET1, MTIF2, ZNF706, MTCH1, GAN, ACAA1, PTGS2, XAB2, MYL6B, SRRM1, NOC4L, DBI, KIF20A, RPPH1, ASB2, COX20, TOMM22, TRMT1, BLOC1S5,
PPAN-P2RY11, UMPS, RABL3, KAT5, RPLP2, MNAT1, MRM2, HTR7P1, NUDT1, TFG, MRPL55, GOLM2, VPS4B, ATAD2, DNAJC25, ADAT1, SIRT6, PPP1R12C, SPAG8, CDKN1B, ABT1, MCM7, ELL2, ZNF841, INTS10,
NIPA2, DXO, BDP1, BET1L, USPL1, SCO1, GSTCD, UPF2, PEX3, POMT1, LHPP, KIF15, TOP1MT, PLS3, NIBAN2, FAN1, STK25, KIAA0753, SLC25A53, NCAPH2, ATG5, TCEA1, RNF168, ASXL2, PSMD3,
TMEM39A, ISY1-RAB43, ZNF276, EIF1, FBXL9P, SEC16A, PRRT3, TTC4, MEIS1, RAB40C, WFDC3, COA5, GCAT, CTU2, MRM3, WASHC5, ELOC, RPL22, LRRC57, METAP2, MTOR, PURB, MORF4L1, RBSN, ZNF227,
RGS9BP, KDM8, IRF3, FBXW5, NPHP1, CCT2, SNRPD1, TMEM25, ZNF830, BUD23, CCNB1IP1, DUSP6, DPH1, TRMT10C, DNAL4, SF3B5, DNAJB11, HFM1, LENG8, KIF2C, PGAP2, TAGLN, RPL24, DCAF10, PRUNE2,
CPPED1, SNX5, POP4, MRPS17, KPTN, HUS1, BAG5, POLA1, LAMB1, UBQLN1, PDCL3, DDX1, TAF3, DDX39A, ZNF460, STX4, BTRC, CALD1, MCUR1, GOLGA1, STAU1, TACC3, GORASP1, RPS6KB2, PABPC1L,
CTR9, SMG5, OAT, CLPB, RPS7, UBR2, CCAR2, TMEM127, PARN, TOR1AIP1, RAD54L, WDR11, TLE4, SUPV3L1, TARBP2, SYNJ2, ZC3H3, FAU, RFT1, HIPK1, KAT6B, CNN2, KLHL20, TMBIM6, PKN2,
UFD1, ZC3H13, USP14, ATAD3B, FKBP2, PPHLN1, RAPGEF3, SLC25A46, SMARCD2, MAGOH, TERC, SLC35F5, MFN2, ARL6IP1, TMEM198, DNAJC11, SPTLC1, PTDSS1, RPS16, CATSPERD, SF3A3, GMPPB, TRUB1, ADAT2, PTGR3,
FBLIM1, BAP1, TEFM, ATP1A1, DPY19L4, IDH3B, ZCCHC9, EIF2B1, CHMP4B, CENPQ, NUDCD3, PET117, SCNM1, MEGF8, USP42, COA8, FIBP, SBDSP1, ZNHIT3, PHB2, FGD6, UBR4, MAPK14, MIR663A, HMX3,
ZNF274, MYO1E, STX12, MSX1, VPS36, UBALD1, PIERCE2, BOD1L1, RPS2, GBP2, CCNA2, HMGXB4, THBS1, SNHG7, COX16, SNX3, ABCF2, POC1B, STAT2, OSBP, VCPKMT, CGGBP1, GARS1, ZNF805, ETFDH,
GSTP1, BIRC5, ZNF304, MYNN, DCTN2, RPL21, CAPZB, SNRPD3, DCP1A, SERPINA5, NAXD, GXYLT1, MAP1LC3B, ZNF577, REXO4, CDKN2AIP, POLDIP2, AURKB, ZNF256, CCDC59, EIF3H, EDC3, AARSD1, FBXW9, FOSL2,
ACTR3, SDHAF3, TSLIG3B, GBE1, ZNF470, SELENOK, UVRAG, ZNF502, INCA1, ZMIZ2, PELP1, KIF21B, KLHL12, CIDECP1, BRF2, METTL1, LOXL1, SLC35E4, FBXO22, ADAR, PIGY, RPS20, RER1, CPSF1, DHX40,
DYNC2I1, NUBP2, JUNB, MCAT, IFT20, KATNB1, NAA40, MRPL20, RNASEH1-DT, LYSMD1, RAB27A, RLF, EMC9, PROSER1, USP20, PLEKHM3, TENT5B, CDC123, MMUT, E4F1, VPS25, CPSF4, ATG4B, MKRN3, MIR4530,
RBBP6, RAB8B, AKAP12, AGK, KRAS, EIF5B, MAPRE1, PHKG2, RBM42, METTL13, KARS1, RRP1B, HEBP1, TMEM208, MLF2, BLOC1S5-TXNDC5, DYNLT2, NEMP1, PARP1, PRKRIP1, MID1, HEMK1, KLLN, HES4, TPM1,
SPHK2, CDC16, NHLRC3, HERC5, GLOD4, TSFM, PEX16, VIL1, ITFG2, PGD, TMEM167B, LAS1L, ISG15, ZNF669, CCDC102B, GLRX3, RNF8, DCLRE1B, TLE3, MED20, RPL31, CTNND1, TIGD1, IPPK, SEC13,
HEATR6, MUL1, ZNF718, CCDC12, CDK11B, WDHD1, PFAS, METTL4, MIR4738, ACOX3, OXNAD1, WDR89, SRFBP1, TEX2, SLC39A13, DDX55, TRMT2A, MUS81, BAG2, PALB2, SSNA1, CCNI, IER2, RGS5, FBXO7,
EXD3, H2AZ2, APBB3, IPO4, ZSWIM7, MOB3A, RRP15, MARCHF5, FAF1, KLHDC4, PPAN, SPRYD4, CREG1, ZFYVE26, SENP5, ARSK, SHARPIN, RPIA, VMA12, TUBGCP6, TPRKB, PPP6C, MIR3175, SOCS1, RPS15A,
USP36, GHITM, CARS2, ILF3, TXNDC17, OPA1, ZYX, ETF1, MED9, ATP8B1, HSPB1, PTCD1, TIPRL, MIR1538, VIRMA, RNPS1, CCDC150, DLD, CCNT2, ZNF326, NDUFA10, NOL7, NDOR1, TCF7, AP4B1,
JPH2, NUP133, ZSWIM4, NRAS, MTBP, SURF6, SAR1B, RUVBL1, RPL9, STX18, NOL10, PA2G4, ANAPC2, CCT8, AURKAIP1, TBL3, ANKRA2, MRPL49, JMJD4, BCL2L2-PABPN1, KLHL42, PPP1CC, DIP2A, DDX31, TFPT,
ZNF79, PHF5A, CEP57L1, CUL7, TMED1, ALG3, SNRPA1, RANGAP1, RAPGEF6, MAP2K1, ZBTB7B, TFIP11, SKIC3, TPK1, GFM2, ECD, PTPRF, RND3, STX16-NPEPL1, RPS28, NUP214, CNOT10, ADSS2, EMC1, PTER,
PSKH1, JRK, LUC7L2, EMG1, MIMS1, EPN1, MRPL2, GEMIN7, TSLIG3A, ABCE1, ADO, ULBP1, RWDD1, TMEM41A, JOSD2, SERP1, MSRB3, MTRF1L, CBLL1, PINX1, TRAPPC2B, DUS1L, LTO1, TACO1, SPTY2D1,
SEPTIN2, DDX5, ZNF408, TCL1B, NOP14, YIPF2, SNHG9, DCTN6, NR4A2, CLDND1, MAP3K7, DDX59, TRAPPC2, FASTKD1, SCAF11, NDUFA7, ATRIP, PDCD6, CYCS, MAP3K13, CWC25, VCL, PRORP, SNRPB2, RNASEK,
MINDY2, TRAPPC10, THUMPD1, PRMT3, SPAST, PTEN, AUP1, METTL9, LIAS, TNIK, CLTA, JMJD8, TMEM9B, OTUD7B, SSU72, CEACAM21, SNORA78, VTRNA1-2, GUF1, GBA1, CENPBD1P, SERPINB8, TTI1, ZFPL1, ZFP3,
NR2F1, SPATA2, RAE1, MBTD1, UBE2R2, SEMA3C, CAPN13, UBXN2B, NSMCE2, DNTTIP1, KLC4, NKX2-5, CCDC97, TMX3, TOP3B, CTU1, AMOTL2, MTERF4, FAM149B1, PTPN11, RBBP7, ZNF140, KCTD10, ARHGEF19, KYAT1,
MTMR6, RPS19, CCDC137, KCNK3, CUL4A, VPS37A, ERI1, VGF, SLC9B1, MTIF3, TPM4, RSF1, KCNMB1, SLC38A9, NFX1, IER5, CD248, WDR36, GTF3C4, YEATS4, SSBP1, ERI2, PPIL4, ANLN, RAB6A,
TRAK2, NEXN, MITD1, SLC35E1, NAF1, CCDC86, EXOSC9, USE1, KCNJ11, ANKRD27, RFC4, SCD5, RPS13, RBM28, KRT17, ZDHHC24, EIF6, RELL1, NELFB, LPP, PEX12, TMX2-CTNND1, SUPT4H1, ZNF595, ZNF576,
M6PR, DUS2, KLHDC10, TMEM203, CWF19L1, PPP2R3C, CAMTA2, DEPTOR, COPE, CARMN, MCM4, COX4I1, COPS7B, LMNTD1, CDCA5, AGO3, ATF4, RUFY1, STX18-AS1, ANKRD17, LRRC8A, TMTC3, WDR24, CKS2, WWOX,
CCT4, FBXO45, RPL10, SLC20A2, HSPH1, FDFT1, DTWD1, AURKA, NELFA, TAOK3, IKZF2, GATAD2A, MRPL16, TRMT44, SFR1, TMEM128, FRA10AC1, MIR4657, NDUFS7, CFAP251, RPL12, PPP4R3A, LONP1, TGFB1I1, PNKP,
MTERF3, QTRT2, CENPU, ZNF384, CMTR1, TBC1D22A, NCBP1, BRD8, AQR, MRPS15, STRADA, MAPKBP1, LACTB, TPT1, ADPGK, MRPL30, LCP1, E2F8, CHMP1B, FEM1B, ST6GALNAC3, MRPL21, ZNF547, CNOT7, CDK11A,
AZIN1, WDR13, ANAPC10, HNRNPF, ATXN1, RBM15B, LSG1, MRPL13, CCNT1, RNF166, FOSB, ZDHHC6, PLPP6, MRPL39, RUNDC1, TTC19, BOK, STX16, KCTD16, RAD51AP2, RBM39, PEMT, DDX51, ZNF252P, HSPE1,
NSL1, DNAJB12, MTRF1, CPT2, ERCC6L2-AS1, PEX1, ZNF76, ST3GAL1, RPL8, TAF5L, UNK, EME2, LRRC40, NDC1, GPAM, MTG2, FZD1, RNF170, TNRC6A, MAU2, RSRC1, ECH1, FBXL18, TMED2, KIAA1143,
NME1, NUMB, CDK5, LTN1, C1D, COX19, STK16, UBAC1, ZNF426, CCDC191, ZNF26, USP30, COQ7, CENPW, TMEM102, THEM4, SBDS, HPS6, PSMB2, MATCAP2, FKBPL, ATF7IP, GATM, IRF7, MTFR2,
ERV3-1, PRECSIT, DERL1, RAET1K, TSHZ1, SNORD60, MCM8, EIF2A, TPD52L2, SND1, RPRD1B, NAA20, RMDN3, PLPPR2, INO80, SLC1A5, NUTF2, CPEB3, SERPINH1, ZNF599, HACE1, LMBR1, WDPCP, SLC33A1, CYLD,
SLC25A16, HIGD2A, MKRN2, VAMP4, DIAPH1, MED15, STOML2, U2SURP, TRMT61B, NUDT5, JPX, ALDH3A2, ZNF839, FAM204A, IPO11, PPP1R37, ZNF3, NOL12, NHP2, DHDDS, DHRS1, RAD52, PDCD5, BCL10, MRPL9,
PPP2R5B, RPL21P28, WBP11, CCDC85C, MTG1, RPL38, EIF2B2, ELL, RPS11, SLC35A4, MRPL24, CDCA8, HERPUD1, TNFAIP1, HPS4, INTS5, CCDC88A, BOD1, MRPS34, SRPRA, PEX14, FANCD2, ORMDL3, CAPRIN1, GLB1L,
MRRF, NUP155, CCPG1, OMA1, KLHL7, KRTCAP2, GUK1, HDLBP, MRTO4, KLHL23, LDB3, MARK2, MYL12A, NPLOC4, SEPTIN7P2, TUBGCP5, AAAS, ZNF133, EEF1B2, DCTN5, EIPR1, ACAD9, FASTKD4, RBL1, GPATCH4,
FRS2, CILP, AP1AR, EIF4G2, RNASEH1, RRM1, LMNB1, INO80B-WBP1, FEM1A, TBCE, CTCF, TMX2, MIR4515, BARD1, NSA2, RASAL2, MMAA, MTF2, PUF60, GTF3C2, APTX, DPY19L3, FERMT2, FTX, RPL18A,
TMEM184C, HOXA5, TMEM63A, UQCRFS1, ZNF350, COG3, TWF1, UBE2T, SLC38A6, GTF2H3, PABIR1, ALKBH3, ACO2, NUBPL, NFAT5, DNAJC30, NACC1, CCDC57, PPP2R3B, ATG16L1, NMNAT1, SSPN, UBAP2, EMC8, SNAPC5,
TUT1, NUFIP1, SRRD, SLC25A30, VPS72, TTLL5, CHPF, TRIAP1, MRPS23, IRAG1-AS1, TMEM79, ZNF160, UBE4A, RSPH3, USP3, RPL29, NDUFA5, TRMT5, SCAND2P, MAML1, NUP107, CCNH, PPIG, CEP70, RRP1,
HSF2BP, THOC1, EIF2B4, MECR, ZNF548, WDR31, PRDM4, MRPL4, DPH3, ZNHIT2, MAP3K14, GEMIN8P4, B4GALT7, OCEL1, MTSS2, WRNIP1, STAT3, POLR1H, RBM18, UBE3B, TADA3, DCAF1, HPS5, TMEM147, S100PBP,
NDC80, SLC35B1, CDK5RAP2, SNX18, TYW1B, SINHCAF, PIK3R3, HSPA9, POLR1F, NR1H2, SPOPL, MTTP, NDUFB6, NAPA, MAT1A, COQ4, DMAP1, CCNL2, HEXD, LETM1, ALG10, TMEM134, NAT10, HAUS2, FCF1,
SECISBP2, PANX1, EXTL2, LCA5, CTIF, EIF4E2, SERTAD3, ADPRS, TMEM129, METTL25B, WDR1, KDM3B, SAC3D1, ZNF701, HSPD1, SPSB3, ACSF3, SLX9, YJU2, ZNRD2, TMEM222, BCL2L2, G3BP1, ARID3B, CAPN2,
CIAO3, XPNPEP3, ECHS1, MAPK1IP1L, ARHGAP1, EARS2, ASB6, BYSL, ZNF2, CENPL, TRIM52, ZCRB1, RPL32, MRPL58, ARFRP1, NUF2, UQCRC2, KDM5A, FBF1, LRP10, SKIC8, GPKOW, MRPL3, SNF8, SNRNP200,
COL23A1, U2AF1, TXNDC9, COPS4, WDR45B, SMU1, TTC21A, SENP3, EMC3, RBM48, TATDN3, INTS1, ABCB10, ANKRD37, MYCL, NDUFS3, GTF2E1, RPL18, SUGP1, MYC, ECE2, PRKDC, PSMD2, PWP1, STX10,
EIF1AD, CTNS, YBEY, SURF4, RAB30, MOSPD3, CAPN10, TPR, CCT6B, EXOSC4, PARP2, YIPF5, IST1, RPL5, FOSL1, RIF1, RPS27A, CSNK1G1, JAKMIP1, DARS2, URB2, ZNF569, PRPF31, VEZT, MDH1,
SLC4A2, PEX10, LARP7, INO80B, MRPL38, ZNF575, EGR4, BABAM1, RNMT, GADD45G, PABPC4L, TSTD2, COMMD6, PAK1IP1, NRIP3, PJA2, SIVA1, TTC33, AASDH, BEND5, MED19, TBXAS1, SLC35A3, EMC4, RHEB,
BRMS1, FAM32A, BRD3OS, SIKE1, DYNC2H1, PPP3CB, CREM, CCDC124, TPPP, LMBRD1, VPS28, PCID2, DZANK1, SNX17, NDUFV1, MDN1, ACTG1, MCL1, HEATR5A, AP1G1, DCP1B, GPALPP1, RAF1, DUSP5, SHPK,
PSMG3-AS1, INO80C, MANSC1, RANBP2, MIR4469, FAM91A1, UTP18, SCAF1, CLINT1, TRMU, DR1, ST6GAL2, TSPAN9, POLE, DUSP2, DRAP1, ST7-AS1, RBM6, BTBD1, UTP3, PLOD1, TMEM106B, PLAA, PICALM, ZNF302,
MTHFSD, CAV1, PRM1, AREL1, RTTN, MYL9, RPN2, RANBP1, SENP3-EIF4A1, NUMBL, GINS3, OPA3, CCDC61, ZNF837, HSPA1L, NDUFC2-KCTD14, RAB11B, PPIF, PLA2G15, RPN1, MTMR4, MRPL44, SPRR2C, ATP9B, NDUFAF1,
TNKS, ZBTB42, DUS4L, YTHDF2, PEX13, HNRNPA1L2, SRSF11, FDXR, RAD18, FAM114A1, ZNF335, TSR2, MAN2C1, MIIP, TBP, PIGU, MED6, WDR75, C2CD5, DNTTIP2, MIF4GD, CSTF1, XPO4, RCN2, TERF2IP,
DSTYK, SMG7-AS1, NFXL1, LMCD1, TRMT6, TUT7, HIPK2, ZCCHC7, DDOST, TAF11, TERF2, RPL37, ZC3H18, NOP16, ERLIN2, PGBD4, CCDC77, PRND, CYP4V2, ANP32B, COX6A1, GTF3C3, GCNT2, CDK2AP2, SELENOW,
DET1, CLPTM1L, RAB11A, RPL23, UBFD1, RNF141, POLR2K, DRG2, NUP98, UBA2, JADE1, OGDH, IREB2, KRR1, MED27, SLC44A1, ARPC4, GIN1, LRSAM1, RSBN1, ZBED11, ZNF644, MIB2, NTHL1, TSC2,
ZMPSTE24, GTF2H1, UNC50, ARF4, DUT, MBD1, LMOD1, TRAPPC12, CKAP2L, ALG10B, PSMG3, LRP6, TRMT10A, GTPBP10, NME1-NME2, NHLH1, RANBP6, HSPE1-MOB4, WIZ, ZNF225, PFKFB3, CAVIN2, IRGQ, PCNP, LSM14B,
CDC23, PIGG, DFFA, SMG8, MOB3C, UGGT1, RAB8A, ING4, HAUS5, MMADHC, AFG3L1P, BMS1, STRADB, PRKAB2, VPS13D, FOS, CFL1, ACTN3, IQGAP1, LIG1, RNF139, LIMA1, GLIPR2, ALG5, CRCP,
RBBP5, HMGXB3, DDX49, TAF5, HNRNPD, MIR4453, RAB11FIP1, SGF29, SLC39A3, OSBPL2, TMEM33, FAM3A, AGPAT4, ZFP62, GATC, GNAL, POC1B-GALNT4, KBTBD4, DDAH1, OFD1, FBXW2, COL12A1, EXOC2, PSMD11, NUP42,
RASL12, THSD1P1, CIAO1, CHERP, SEMA3G, RMRP, CCDC90B, VTI1A, BATF2, POLR3F, MED23, ATF2, MRPS31, CCNK, FZD2, DDX18
